MEF2D
Homo sapiens, miEAA, NPInter mature

microRNAs (72):
hsa-miR-92a-1-5p, hsa-miR-92b-3p, hsa-miR-589-3p, hsa-miR-378h, hsa-miR-144-3p, hsa-miR-136-3p, hsa-miR-518e-3p, hsa-miR-30d-3p, hsa-miR-300, hsa-miR-378e, hsa-miR-219a-1-3p, hsa-miR-939-5p, hsa-miR-522-3p, hsa-miR-520c-3p, hsa-miR-423-5p, hsa-miR-526a-5p, hsa-miR-3065-3p, hsa-miR-6766-3p, hsa-miR-487a-3p, hsa-miR-363-3p, hsa-miR-378i, hsa-miR-519b-3p, hsa-miR-378a-3p, hsa-miR-665, hsa-miR-374b-3p,
hsa-miR-518d-3p, hsa-miR-491-3p, hsa-miR-324-3p, hsa-miR-30a-3p, hsa-miR-101-3p, hsa-miR-199b-5p, hsa-miR-221-3p, hsa-miR-32-3p, hsa-miR-524-3p, hsa-miR-367-3p, hsa-miR-98-5p, hsa-miR-142-3p, hsa-miR-1306-3p, hsa-miR-4500, hsa-miR-4275, hsa-miR-199a-5p, hsa-miR-526b-3p, hsa-miR-378f, hsa-miR-335-3p, hsa-miR-519a-3p, hsa-miR-3184-3p, hsa-miR-760, hsa-miR-920, hsa-miR-30e-3p, hsa-miR-877-3p,
hsa-miR-374a-3p, hsa-miR-4458, hsa-miR-744-3p, hsa-miR-378b, hsa-miR-30b-3p, hsa-miR-519c-3p, hsa-miR-378d, hsa-miR-4300, hsa-miR-518f-3p, hsa-miR-30c-1-3p, hsa-miR-4782-3p, hsa-miR-520d-3p, hsa-miR-378c, hsa-miR-122-3p, hsa-miR-1303, hsa-miR-4287, hsa-miR-422a, hsa-miR-1269a, hsa-miR-582-3p, hsa-miR-296-3p, hsa-miR-523-3p, hsa-miR-25-3p
